Organism: Escherichia coli K-12
Source: Gene Ontology annotations
Aspect: cellular component
Evidence codes: IEA electronic annotation

Genes annotated directly (1):
- ompX: located in, IEA

GO term: host outer membrane
The external membrane of Gram-negative bacteria or certain organelles such as mitochondria and chloroplasts; freely permeable to most ions and metabolites, occurring in a host cell.
Identifier: GO:0044384
Parent terms: is a host cell membrane
